positive regulation of oxidative stress-induced neuron intrinsic apoptotic signaling pathway
Rattus norvegicus, Gene Ontology annotations

Any process that activates or increases the frequency, rate or extent of oxidative stress-induced neuron intrinsic apoptotic signaling pathway.

Identifier: GO:1903378
Synonyms: positive regulation of neuron intrinsic apoptotic signaling pathway in response to oxidative stress; up regulation of neuron intrinsic apoptotic signaling pathway in response to oxidative stress; up-regulation of neuron intrinsic apoptotic signaling pathway in response to oxidative stress; upregulation of neuron intrinsic apoptotic signaling pathway in response to oxidative stress
Parent terms: is a positive regulation of neuron apoptotic process; is a positive regulation of oxidative stress-induced intrinsic apoptotic signaling pathway; is a regulation of oxidative stress-induced neuron intrinsic apoptotic signaling pathway
Regulates: positively regulates neuron intrinsic apoptotic signaling pathway in response to oxidative stress
Aspect: biological process
Evidence codes: IBA biological aspect of ancestor; IEA electronic annotation; IMP mutant phenotype; ISO sequence orthology

Genes annotated directly (5):
- Mcl1 (MCL1 apoptosis regulator, BCL2 family member): involved in, ISO
- Ralbp1 (ralA binding protein 1): involved in, IMP PMID:23788031
- Fbxw7 (F-box and WD repeat domain containing 7): involved in, IBA; IEA; ISO
- Adcy10 (adenylate cyclase 10): involved in, IMP PMID:28386847
- Mmp2 (matrix metallopeptidase 2): involved in, IMP PMID:27614125
